# cysteine synthase activity

Organism: Schizosaccharomyces pombe
Source: Gene Ontology annotations
Aspect: molecular function
Evidence codes: EXP inferred from experiment; IBA biological aspect of ancestor; IEA electronic annotation; IMP mutant phenotype; ISS sequence or structural similarity

Catalysis of the reaction: O3-acetyl-L-serine + hydrogen sulfide = L-cysteine + acetate.

Genes annotated directly (3):
- cys12 (cysteine synthase-like protein Cys12): enables, ISS
- met17 (homocysteine synthase Met17): enables, IMP PMID:17482430; IBA
- cys11 (cysteine synthase): enables, IMP PMID:14981292; IMP PMID:17482430; EXP PMID:28581482; IEA; 1 more

Shown not to apply (1):
- cys12 : enables, IMP PMID:14981292

Identifier: GO:0004124
Synonyms: cysteine synthase activity, acting on O-acetyl-L-serine
Parent terms: is a transferase activity, transferring alkyl or aryl (other than methyl) groups
